# mitochondrial myopathy

Organism: Rattus norvegicus
Source: Alliance of Genome Resources disease annotations
Evidence codes: IEA electronic annotation

A myopathy that is characterized by mitochondrial dysfunction.

Associated genes (16):
- Adck2 (aarF domain containing kinase 2): implicated via orthology, IEA based on Adck2 (Mmu)
- Col15a1 (collagen type XV alpha 1 chain): implicated via orthology, IEA based on Mp (Dme)
- Col18a1 (collagen type XVIII alpha 1 chain): implicated via orthology, IEA based on Mp (Dme)
- Cox10 (cytochrome c oxidase assembly factor heme A:farnesyltransferase COX10): implicated via orthology, IEA based on Cox10 (Mmu)
- Dna2 (DNA replication helicase/nuclease 2): implicated via orthology, IEA based on DNA2 (Hsa)
- Eya1 (EYA transcriptional coactivator and phosphatase 1): marker via orthology, IEA based on EYA1 (Hsa)
- Iscu (iron-sulfur cluster assembly enzyme): implicated via orthology, IEA based on ISU1 (Sce), ISU2 (Sce)
- Ndufb2 (NADH:ubiquinone oxidoreductase subunit B2): implicated via orthology, IEA based on Adck2 (Mmu)
- Slc25a31 (solute carrier family 25 member 31): implicated via orthology, IEA based on PET9 (Sce)
- Slc25a4 (solute carrier family 25 member 4): implicated via orthology, IEA based on PET9 (Sce), SLC25A4 (Hsa)
- Slc25a5 (solute carrier family 25 member 5): implicated via orthology, IEA based on PET9 (Sce)
- Slc25a5-ps11 (solute carrier family 25 member 5, pseudogene 11): implicated via orthology, IEA based on PET9 (Sce)
- Slc25a5-ps9 (solute carrier family 25 member 5, pseudogene 9): implicated via orthology, IEA based on PET9 (Sce)
- Timm22 (translocase of inner mitochondrial membrane 22): implicated via orthology, IEA based on TIM22 (Sce)
- Trmt5 (tRNA methyltransferase 5): implicated via orthology, IEA based on TRM5 (Sce)
- Trmu (tRNA mitochondrial 2-thiouridylase): implicated via orthology, IEA based on TRMU (Hsa)

Further genes annotated to more specific terms (45):
Cox6b1, mt-Atp6, Atp7a, Yars2, Twnk, Opa1, Cox6b2, Rrm2b, Sucla2, mt-Co3, Rnaseh1, Mrm2, Chchd2l3, Cox15, Tfam, Sdhb, Mtrfr, Rrm1, Cox11, Fbxl4, mt-Nd1, mt-Nd3, Top3a, Mgme1, Vars1,
Aifm1, Polg2, Tymp, Cox6a1, LOC120103152, Msto1, Fdx2, Coa5, Vars2, Chchd10, Tmem70, Tk2, mt-Nd5, Dguok, Coa6, Aqp4, Cox6a2, Polg, Pus1, Tsfm

Identifier: DOID:699
Synonyms: Luft's disease; Luft disease; megaconial myopathies; Megaconial Myopathy; Mitochondrial Myopathies; Pleoconial Myopathies
Parent terms: is a myopathy; is a Mitochondrial Cytopathy
Child terms with annotated genes: episodic mitochondrial myopathy with optic atrophy and reversible leukoencephalopathy (1); mitochondrial myopathy and ataxia (1); myopathy, lactic acidosis, and sideroblastic anemia (2); mitochondrial DNA depletion syndrome 11 (1); mitochondrial DNA depletion syndrome 12a (1); mitochondrial DNA depletion syndrome 12b (5); mitochondrial DNA depletion syndrome 14 (1); mitochondrial DNA depletion syndrome 15 (1); isolated mitochondrial myopathy (2); NARP syndrome (1); combined oxidative phosphorylation deficiency 3 (1); chronic progressive external ophthalmoplegia (16); mitochondrial encephalomyopathy (30); Mitochondrial DNA Depletion Syndrome, Hepatocerebral Form, Autosomal Recessive (1)
